# TBF1 (Tbf1p)

Organism: Saccharomyces cerevisiae
Source: UniBind robust binding sites
Method: ChIP-seq peaks with a well-placed motif match, within 500 bases of a transcription start site

Genes with a site, most supported first (262):
OAF1, PMT2, EFB1, SNR18, YBL109W, YBL073W, AAR2, SNR56, PRE7, MRPL16, URA7, HEK2, RIB1, YBL029C-A, SCO1, CHS2, AKL1, HSP26, SPT7, YNCB0016W, YNCB0015W, YBR085C-A, FES1, TPS1, MEO1,
YBR126W-B, HSL7, YBR134W, CKS1, RPS6B, MIC10, PRD1, FYV5, BUD3, DCC1, SNR65, SED4, CPR4, SSK22, SOL2, TUP1, YCR085W, YDL241W, RPL41A, UGA3, RRP42, SNR63, ENA1, SNR47, TPI1,
ARX1, YDR102C, CTH1, GIR2, PMP3, SSD1, PDR15, SNR13, CWC21, KRE2, RIB3, PKH1, YDR491C, IZH1, QCR7, RPI1, SUP17, RPR2, YIR016W, RML2, SNR67, PMP2, GTT3, PRP22, GPP2,
SNR52, CCA1, YFL063W, ACT1, HAC1, YFL032W, RIM15, IGD1, OSW7, SAP155, SHE10, SAP4, KIP3, MDM34, POX1, CHC1, TIP20, RRT6, YGK1, YGL102C, SDS23, ERG4, PDR1, SNR46, YNCG0023C,
CTT1, YGR146C-A, YGR164W, YNCG0038C, YGR210C, ZPR1, RPS0A, BNS1, COQ6, GND2, YNCG0046W, YHL041W, GPA1, NMD2, YHR078W, SNR32, MTC6, SPO12, SNR71, STB5, EGD2, MDM31, SKN7, RPA34, SNR190,
DPI8, MRS3, YJL047C-A, SNR60, TDH2, NTA1, RPA12, CPA2, YMR1, JHD2, DMO1, SNR3, XPT1, FAT3, NNK1, YKL096C-B, CWP2, YKL097C, TEF4, RRP14, YKL068W-A, FBA1, DBP7, RPC37, YLL066W-B,
COX17, PSR1, POM34, PSR2, SNR30, SPT8, GIS3, SNR79, YLR108C, AHP1, ZRT2, UPS2, YLR169W, YLR171W, ATG39, MRPL15, SNR57, DIC1, ORM2, YLR364C-A, YLR365W, YLR366W, RPS29A, SNR34, YLR456W,
HUG1, NTE1, SPC2, IMD4, SRC1, AMD1, PSP2, YML018C, SEC59, YMR013C-A, SNR78, MCM1, ASI1, YNCM0027W, MIN3, SNR83, SNR11, YNCM0033C, RNT1, CUS1, SNR86, YMR253C, LCB1, YME2, TGL3,
PRE5, SNR40, YNL277W-A, APP1, YNL095C, AQR1, HHF2, HHT2, NME1, SSN8, SNR49, FRE4, MAM3, YOL035C, SNR50, TAT2, DIS3, ESC8, TLG2, RRP6, NOB1, SGT1, NUP1, KTR1, PNO1,
MDM32, PUP1, PET123, THI72, DSC3, SNR35, IRC13, SNR17A, DSE3, YOR277C, SNR31, SNR5, GNT1, PUT4, YPL250W-A, LEA1, THI6, RPL33A, SNR17B, TBF1, NAN1, HHO1, RPL21B, YPL080C, CIP1,
HST2, AIM45, CSR2, SNR41, SNR70, DBF20, CLB5, YNCP0018C, NOC4, SNR45, GDB1, YPR195C
